Organism: Mus musculus
Source: DIANA-TarBase v9

Targets supported by HITS-CLIP (1):
- Zfx (zinc finger protein X-linked)

microRNA: mmu-miR-7235-5p
